M15.126 Gene transcription
Homo sapiens, BloodGen3 blood transcription modules

Module aggregate: A17
Method: co-expression across 16 blood transcriptome conditions

Genes (15):
TBC1D20, CACYBP, ARPC4, CRHR1, CALN1, HS.560726, PCBP1, FZD7, RBBP4, CLK3, GPR27, SEMA6B, LOC645362, ZC3H18, CIAO3
